# regulation of translation

Organism: Xenopus laevis
Source: Gene Ontology annotations
Aspect: biological process
Evidence codes: IEA electronic annotation; ISS sequence or structural similarity

Any process that modulates the frequency, rate or extent of the chemical reactions and pathways resulting in the formation of proteins by the translation of mRNA or circRNA.

Genes annotated directly: acts upstream of or within, ISS (5):
- qtman.S (queuosine-tRNA mannosyltransferase S homeolog)
- eif4e1b.S (eukaryotic translation initiation factor 4E family member 1B S homeolog)
- alkbh5.L (alkB homolog 5, RNA demethylase L homeolog)
- app.L (amyloid beta precursor protein L homeolog)
- dus3l.L (dihydrouridine synthase 3-like L homeolog)

Genes annotated directly: acts upstream of or within, IEA (13):
cpeb1.L, cpeb1.S, cpeb3.L, cpeb3.S, cpeb4.L, cpeb4.S, eif2ak1.L, fmr1.L, fmr1.S, fxr1.L, fxr1.S, nanos1.L, nanos3.S

Further genes annotated to more specific terms (68):
ago2.L, ago2.S, ago3.L, ago4.L, alkbh1.L, bzw1.L, bzw1.S, cirbp.L, cirbp.S, cnot1.L, cnot1.S, dapl1.L, dapl1.S, dazl.L, ddx6.L, dhx29.L, dhx9.L, eefsec.S, eif2s1.S, eif3b.L, eif3k.L, eif3k.S, eif4ebp2.L, eif4ebp2.S, eif4g2.S,
eif5a2.S, etf1.S, guf1.L, habp4.L, habp4.S, impact.L, ireb2.L, klhl25.L, lin28a.S, lsm14a.L, lsm14a.S, ncbp2.L, ogfod1.L, paip2b.L, paip2b.S, patl1.L, patl2.L, pym1.L, rbm24.L, rbm24.S, rwdd3.L, samd4a.L, samd4a.S, samd4b.L, samd4b.S,
secisbp2.L, secisbp2l.S, sepsecs.L, shfl.L, smyd5.L, srp9.L, srp9.S, tpr.S, trim71.L, trim71.S, ybx1.L, zar1.L, zar1.S, zar1l.L, zar1l.S, zar1l2.L, zar1l2.S, zcchc4.S

Identifier: GO:0006417
Synonyms: regulation of protein anabolism; regulation of protein biosynthesis; regulation of protein formation; regulation of protein synthesis
Parent terms: is a post-transcriptional regulation of gene expression; is a regulation of protein metabolic process
Regulates: regulates translation
Child terms with annotated genes: regulation of translational initiation (23); regulation of translational elongation (5); regulation of translational termination (4); translational readthrough (4); negative regulation of translation (46); regulation of translation in response to stress (1); positive regulation of translation (15); regulation of cytoplasmic translation (13)
